# Miconazole

Organism: Homo sapiens
Source: Enrichr library IDG Drug Targets 2022
Set type: protein targets of a drug or compound
Resource: https://drugcentral.org/

Genes (61):
ADORA2A, FYN, EGFR, ADORA3, ADRA2A, KCNH2, AR, OPRK1, AGTR2, ADRA2B, TACR2, ATP1A2, CHRM4, CHRM3, SLC6A2, HTR2C, CYP8B1, CYP2D6, DRD1, HTR2B, DRD3, HTR1B, MDH1, DRD2, CYP2C9,
ORAI1, HRH2, HTR2A, ADRB3, CYP17A1, ERBB2, ADRB1, SLC6A3, CYP2C19, SLC6A4, PGR, TBXAS1, ALPL, CNR1, CYP19A1, MC5R, MC4R, OPRM1, CYP51A1, PTGS2, HTR1A, CHRM1, TACR1, ADORA1, PGRMC1,
ACHE, ADRA1D, IDO2, CHRM2, BCHE, DRD4, MC3R, CYP3A4, IDO1, HTR6, OPRD1
